Organism: Homo sapiens
Source: Rat Genome Database disease ontology annotations
Evidence codes: EXP inferred from experiment; IAGP association of genotype and phenotype

Genes annotated directly (1):
- GRIA3 (glutamate ionotropic receptor AMPA type subunit 3): EXP from CTD; IAGP from ClinVar; IAGP from OMIM; 4 more

Disease: syndromic X-linked intellectual disability 94
A syndromic X-linked intellectual disability characterized by moderate intellectual disability with variable occurrence of asthenic body habitus, dysmorphic features, autistic features, macrocephaly, seizures, myoclonic jerks, and hyporeflexia that has material basis in mutation in the GRIA3 gene on chromosome Xq25.
Identifier: DOID:0060823
Synonyms: disrupted sleep-wake cycle with developmental delay and learning difficulty; GRIA3-RELATED CONDITION; MENTAL RETARDATION, X-LINKED, SYNDROMIC 29; mental retardation, X-linked, syndromic, Wu type; MRX94; MRXS29
Parent terms: is a syndromic X-linked intellectual disability
